Transcription factor: KLF1 (KLF transcription factor 1)
Species: Homo sapiens
Database: ChEA3 tissue library, hematopoietic
Content: genes co-expressed with the factor in samples of this tissue

Co-expressed genes (300):
OSBP2 SLC6A9 YPEL4 SLC4A1 SLC2A1 DMTN RAB3IL1 ANK1 SPTB KLHDC8A RAP1GAP EPB42 CPOX STK11 GYPC TNS1 SLC6A8 ERFE EPB41 NATD1 EPOR TRIM10 TRAK2 SLC25A37 FHDC1
RHAG TLCD4 MGAT3 RAB6B ACHE GLRX5 TMEM63B GYPA HES6 PHOSPHO1 ANKRD9 ALAS2 SLC25A39 BLVRB SPTA1 UBXN6 EIF2AK1 SLC22A23 TMCC2 CTC-756D1.1 KIF26A FECH HEMGN HBD ABCB10
BCL2L1 ABCB6 JAZF1 PAQR9 CHST2 GDF15 HK1 BSG BBC3 UBAC1 MINPP1 XPO7 PPP2R5B NUDT4B NUDT4P2 TUBB2A A4GALT PLEK2 OMP MRGPRE AQP1 TSPAN17 PIK3R2 FAM117A CDC34
GMPR NUDT4 SLC1A5 PIGQ MICAL2 DHRS13 RANBP10 FKBP8 KEL HBM CPEB4 HMBS AHSP ALAD FOXO4 CPSF1P1 TNXB TMBIM1 HECTD4 KCNH2 RILP MIMS2 TFRC WNK1 PIM1
GYPB TFR2 NFE2 RNF123 TRBV20OR9-2 SMIM5 ZNF653 GUK1 XK TANGO2 SMIM1 LPIN2 HDGF ERMAP ESPN CCDC71L SERPINH1P1 KLHDC8B SLC6A19 HBB RBM38 SLC38A5 PKLR TAL1 ADD2
RHCE RP11-730A19.9 TOP1 TSPAN5 STRADB CLCN4 TMOD1 DNAJC6 FBXO30 SLC30A1 ARHGEF12 SOFU1 RP11-372E1.7 HBG1 MED25 MYL4 SLC36A1 FAXDC2 TRIM58 MRGPRG CDC27 BMP2K VN1R42P AP2A1 CLCN3
SHISA4 RAD23A UROS SLFN14 MKNK2 PRDX2 TESC TBC1D22B PKDCC SLC7A5 ARHGAP23 SRXN1 NHLRC4 NCEH1 AMMECR1 SOX6 HBA1 AQP3 RIPOR3 GCLC WDR81 ARHGEF37 SLC6A18 OR1L4 DNAJA4
NDUFA5P8 HBG2 MAP2K3 TDH PI4K2A ATOSB TPSG1 MAFA FBXO7 MFSD2B TSPO2 STOM CD36 ABCG2 USP12 SELENBP1 LBH MFHAS1 HBA2 MARCHF8 SGMS1 SHISA7 HBBP1 DYRK3 ARVCF
CR1L MAP2K2 KLF3 ADAMTS7P3 R3HDM4 TNXA RP11-520B13.8 UBAP1 CCNA2 SH3GLB2 FOXO3 WBP1LP2 KAT2B STEAP3 RNF187 HAGH CFAP77 MYO1D CA8 LDB1 MOB1B IFIT1B GPT RP3-465N24.5 ZFPM1
E2F4 FDXR DNAJB2 RP11-564D11.3 SIAH2 RACGAP1 RUNDC3A H4C6 FZR1 H2AX H4C13 MXI1 MAF1 KIFC1 H4C4 H1-5 HIRA DCAF11 NUTM2A FZD5 WDTC1 GATA5 CCNF PITHD1 OAT
HPS1 SMCO3 CARM1 LGALS3 GATA1 MICALL2 AC073850.6 ZNF777 H2BC9 GDPD5 SNCA ITLN1 PNP POMGNT2 LXN TBCEL TMEM86B Z84721.4 UBE2O COL18A1 GFUS RTL9 SEMA7A NFIX H3C7
MBOAT2 H2BC10 RNF182 CDKN2C BNIP3L H4C11 CA2 TMEM250 DLGAP5 H3C12 TRIB3 ATG9A LYL1 BSDC1 CA1 VCF1 GCLM GFI1B SNX18P9 PRKACG RP11-468E2.6 GTPBP2 TRIM15 HMMR ELMO3
